# mRNA cleavage factor complex

Organism: Canis lupus familiaris
Source: Gene Ontology annotations
Aspect: cellular component
Evidence codes: IBA biological aspect of ancestor; IEA electronic annotation

Any macromolecular complex involved in cleavage or polyadenylation of mRNA molecules.

Genes annotated directly (6):
- CPSF7 (cleavage and polyadenylation specific factor 7): part of, IEA
- A0A8I3PDN4: part of, IEA; IBA
- SCAF8 (SR-related CTD associated factor 8): part of, IBA
- NUDT21 (nudix hydrolase 21): part of, IEA; IBA
- PCF11 (PCF11 cleavage and polyadenylation factor subunit): part of, IEA; IBA
- CLP1 (cleavage factor polyribonucleotide kinase subunit 1): part of, IEA

Further genes annotated to more specific terms (18):
- A0A8I3NJH8
- A0A8I3PB68
- A0A8I3PWM5
- A0A8I3S188
- CPSF1 (cleavage and polyadenylation specific factor 1)
- CPSF2 (cleavage and polyadenylation specific factor 2)
- CPSF3 (cleavage and polyadenylation specific factor 3)
- CPSF4 (cleavage and polyadenylation specific factor 4)
- CSTF1 (cleavage stimulation factor subunit 1)
- CSTF2 (cleavage stimulation factor subunit 2)
- CSTF2T (cleavage stimulation factor subunit 2 tau variant)
- CSTF3 (cleavage stimulation factor subunit 3)
- FIP1L1 (factor interacting with PAPOLA and CPSF1)
- LOC119876134 (cleavage and polyadenylation specificity factor subunit 6)
- SYMPK (symplekin scaffold protein)
- TUT1 (terminal uridylyl transferase 1, U6 snRNA-specific)
- WDR33 (WD repeat domain 33)
- ZC3H3 (zinc finger CCCH-type containing 3)

Identifier: GO:0005849
Parent terms: is a nuclear protein-containing complex
Child terms with annotated genes: mRNA cleavage and polyadenylation specificity factor complex (17); mRNA cleavage stimulating factor complex (2)
